GO term: assembly of large subunit precursor of preribosome
Species: Rattus norvegicus
Database: Gene Ontology annotations
Description: The aggregation, arrangement and bonding together of a set of components to form the large subunit precursor of the preribosome.
Identifier: GO:1902626
Synonyms: preribosome, large subunit precursor formation
Parent terms: is a protein-RNA complex assembly; part of ribosomal large subunit assembly
Aspect: biological process
Evidence codes: IBA biological aspect of ancestor

Genes annotated directly (1):
- Eif6 (eukaryotic translation initiation factor 6): involved in, IBA
